FURAFYLLINE
Homo sapiens, DGIdb

Targets (4):
- MEN1 (menin 1): DTC
- NFKB1 (nuclear factor kappa B subunit 1): DTC
- KMT2A (lysine methyltransferase 2A): DTC
- CYP1A2 (cytochrome P450 family 1 subfamily A member 2): DTC
